s12
Homo sapiens, Harmonizome dataset GeneRIF Biological Term Annotations

Set type: biological term
Association: gene-biological term associations from literature-supported statements describing functions of genes
Measurement: association by literature curation

Genes (9):
HSPD1, HNRNPM, TUBA1B, MRPS12, TRAP1, SLC6A4, PSMC3, PSMD7, HSPA4
